GO term: N-glycan processing to lysosome
Species: Rattus norvegicus
Database: Gene Ontology annotations
Description: The modification of high-mannose N-glycans by UDP-N-acetylglucosamine-lysosomal-enzyme N-acetylglucosaminephosphotransferase and the subsequent removal of the N-acetylglucosamine residues yielding mannose-6-P that occurs in the ER-Golgi apparatus to N-glycans destined for the lysosome.
Identifier: GO:0016256
Parent terms: is a N-glycan processing; part of protein targeting to lysosome
Aspect: biological process
Evidence codes: IBA biological aspect of ancestor; IEA electronic annotation; ISO sequence orthology

Genes annotated directly (1):
- Gnptab (N-acetylglucosamine-1-phosphate transferase subunits alpha and beta): involved in, IBA; IEA; ISO
